Organism: Homo sapiens
Source: Human Phenotype Ontology gene annotations

Genes with this phenotype in their diseases (2):
- DDC (dopa decarboxylase): aromatic L-amino acid decarboxylase deficiency (OMIM:608643, 11/11)
- MAPT (microtubule associated protein tau): Progressive supranuclear palsy-corticobasal syndrome (ORPHA:240103, frequent)

Further genes annotated to more specific terms (87):
- ACTA1 (actin alpha 1, skeletal muscle)
- AIFM1 (apoptosis inducing factor mitochondria associated 1)
- ALG11 (ALG11 alpha-1,2-mannosyltransferase)
- ATP13A2 (ATPase cation transporting 13A2)
- ATP7B (ATPase copper transporting beta)
- CFL2 (cofilin 2)
- CHRNA1 (cholinergic receptor nicotinic alpha 1 subunit)
- CHRND (cholinergic receptor nicotinic delta subunit)
- CHRNG (cholinergic receptor nicotinic gamma subunit)
- CLTC (clathrin heavy chain)
- CNTN1 (contactin 1)
- CP (ceruloplasmin)
- DCTN1 (dynactin subunit 1)
- DNAJC13 (DnaJ heat shock protein family (Hsp40) member C13)
- DNAJC6 (DnaJ heat shock protein family (Hsp40) member C6)
- DOK7 (docking protein 7)
- DPAGT1 (dolichyl-phosphate N-acetylglucosaminephosphotransferase 1)
- DPM2 (dolichyl-phosphate mannosyltransferase subunit 2, regulatory)
- EIF4G1 (eukaryotic translation initiation factor 4 gamma 1)
- ERBB3 (erb-b2 receptor tyrosine kinase 3)
- FGF14 (fibroblast growth factor 14)
- FLVCR2 (FLVCR choline and putative heme transporter 2)
- FRRS1L (ferric chelate reductase 1 like)
- FXR1 (FMR1 autosomal homolog 1)
- GBA1 (glucosylceramidase beta 1)
- GFM1 (G elongation factor mitochondrial 1)
- GIGYF2 (GRB10 interacting GYF protein 2)
- GLDN (gliomedin)
- GLRA1 (glycine receptor alpha 1)
- GPHN (gephyrin)
- HTT (huntingtin)
- KARS1 (lysyl-tRNA synthetase 1)
- KIF21A (kinesin family member 21A)
- KLHL40 (kelch like family member 40)
- KLHL41 (kelch like family member 41)
- LAMA2 (laminin subunit alpha 2)
- LAMP2 (lysosome associated membrane protein 2)
- LGI3 (leucine rich repeat LGI family member 3)
- LMOD3 (leiomodin 3)
- LRRK2 (leucine rich repeat kinase 2)
- MAGEL2 (MAGE family member L2)
- MPZ (myelin protein zero)
- MRPS16 (mitochondrial ribosomal protein S16)
- MTM1 (myotubularin 1)
- MUSK (muscle associated receptor tyrosine kinase)
- MYOD1 (myogenic differentiation 1)
- NDUFA13 (NADH:ubiquinone oxidoreductase subunit A13)
- NEB (nebulin)
- NR4A2 (nuclear receptor subfamily 4 group A member 2)
- NUP88 (nucleoporin 88)
- PAM16 (presequence translocase associated motor 16)
- PANK2 (pantothenate kinase 2)
- PDE8B (phosphodiesterase 8B)
- PET117 (PET117 cytochrome c oxidase chaperone)
- PODXL (podocalyxin like)
- POLG (DNA polymerase gamma, catalytic subunit)
- POLG2 (DNA polymerase gamma 2, accessory subunit)
- PPP2R2B (protein phosphatase 2 regulatory subunit Bbeta)
- PRKN (parkin RBR E3 ubiquitin protein ligase)
- PRNP (prion protein (Kanno blood group))
- RAB32 (RAB32, member RAS oncogene family)
- RAPSN (receptor associated protein of the synapse)
- RFC4 (replication factor C subunit 4)
- RRM2B (ribonucleotide reductase regulatory TP53 inducible subunit M2B)
- SLC16A2 (solute carrier family 16 member 2)
- SLC18A3 (solute carrier family 18 member A3)
- SLC25A4 (solute carrier family 25 member 4)
- SLC2A3 (solute carrier family 2 member 3)
- SLC39A14 (solute carrier family 39 member 14)
- SLC52A2 (solute carrier family 52 member 2)
- SLC6A3 (solute carrier family 6 member 3)
- SNCA (synuclein alpha)
- SYNJ1 (synaptojanin 1)
- TH (tyrosine hydroxylase)
- TMEM240 (transmembrane protein 240)
- TOR1A (torsin family 1 member A)
- TPM2 (tropomyosin 2)
- TPM3 (tropomyosin 3)
- TRIM63 (tripartite motif containing 63)
- TSPOAP1 (TSPO associated protein 1)
- TUBA1A (tubulin alpha 1a)
- TWNK (twinkle mtDNA helicase)
- VPS13C (vacuolar protein sorting 13 homolog C)
- VPS35 (VPS35 retromer complex component)
- WARS2 (tryptophanyl tRNA synthetase 2, mitochondrial)
- WDR45 (WD repeat domain 45)
- WWOX (WW domain containing oxidoreductase)

Phenotype: Diminished movement
Identifier: HP:0002374
Parent terms: is a Abnormality of movement
Child terms with annotated genes: Akinesia (43); Hypokinesia (60)
